Organism: Mus musculus
Source: Mouse Genome Informatics, Mammalian Phenotype annotations of single-gene genotypes

Genes whose perturbation gives this phenotype (2):
- Kptn (kaptin): Kptn<tm1a(EUCOMM)Wtsi>/Kptn<tm1a(EUCOMM)Wtsi> PMID:37437211
- Rogdi (rogdi homolog): Rogdi<tm1.2Ics>/Rogdi<tm1.2Ics> PMID:38172607

Phenotype: frontal bossing
bilateral bulging of the lateral frontal bone prominences with relative sparing of the midline; this is not the same as prominent forehead
Identifier: MP:0030262
Synonyms: frontal protuberance
Parent terms: is a abnormal frontal bone morphology; is a abnormal forehead shape; is a cranial bossing
